Organism: Mus musculus
Source: Gene Ontology annotations
Aspect: cellular component
Further genes annotated only to more specific terms: 374
Evidence codes: IEA electronic annotation; NAS non-traceable author statement

Genes annotated directly (6):
- Smc6 (structural maintenance of chromosomes 6): located in, IEA
- Ezh1 (enhancer of zeste 1 polycomb repressive complex 2 subunit): located in, IEA
- Ezh2 (enhancer of zeste 2 polycomb repressive complex 2 subunit): located in, IEA
- Nbn (nibrin): located in, NAS PMID:26512707
- Rad50 (RAD50 double strand break repair protein): located in, NAS PMID:26512707
- Mre11a (MRE11A homolog A, double strand break repair nuclease): located in, NAS PMID:26512707

Complexes and other annotated entities (1):
- MRN double-strand break repair complex: located in, NAS PMID:26512707

GO term: chromosomal region
Any subdivision of a chromosome along its length.
Identifier: GO:0098687
Synonyms: chromosome region
Parent terms: is a cellular anatomical structure; part of chromosome
Child terms with annotated genes: chromosome, centromeric region (260); chromosome, telomeric region (134); chromosome, centromeric core domain (14)
